microRNA set: Cell body
Species: Rattus norvegicus
Database: miEAA, RNALocate mature

microRNAs (4):
- rno-miR-124-3p
- rno-miR-146a-5p
- rno-miR-206-3p
- rno-miR-297
